Repression of WNT target genes
Homo sapiens, Harmonizome dataset Reactome Pathways 2024

Link: https://reactome.org/PathwayBrowser/#/R-HSA-4641265
Set type: pathway
Association: protein-pathway associations from curated pathways
Measurement: association by literature curation

Genes (14):
- AXIN2 (axin 2)
- CTBP1 (C-terminal binding protein 1)
- CTBP2 (C-terminal binding protein 2)
- HDAC1 (histone deacetylase 1)
- LEF1 (lymphoid enhancer binding factor 1)
- MYC (MYC proto-oncogene, bHLH transcription factor)
- TCF7 (transcription factor 7)
- TCF7L1 (transcription factor 7 like 1)
- TCF7L2 (transcription factor 7 like 2)
- TLE1 (TLE family member 1, transcriptional corepressor)
- TLE2 (TLE family member 2, transcriptional corepressor)
- TLE3 (TLE family member 3, transcriptional corepressor)
- TLE4 (TLE family member 4, transcriptional corepressor)
- TLE5 (TLE family member 5, transcriptional modulator)
